ARNTL (basic helix-loop-helix ARNT like 1)
Homo sapiens, ChEA3 tissue library, cervix

Content: genes co-expressed with the factor in samples of this tissue

Co-expressed genes (300):
GPSM2 FAM199X DUS4L RAD54B GPD2 EPB41L4B PRKAB2 LYPD6 ZFP91 MTFR1 CDC7 TRUB1 FOXJ3 FANCE BIVM-ERCC5 ELP1 DIMT1 ZNF146 OPA1 IPPK PTPDC1 RRAS2 OSBP DEPDC1 TOMM70
SETD3 NUDT21 SERTAD4 PKN2 ACER2 BORA SNX24 USP1 RNF145 SLC25A12 PPP1R3D FIGN FBXO45 POLR3F WWC2 GSK3B MYBL1 CDC16 FKTN PPAT FZD6 LRRC1 ZFYVE9 TMED8 SEC24B
NEIL3 UBA5 SLC25A43 CD24 PLK4 KIF13A ZWILCH DSN1 TAF5L ANKRD27 MTERF3 STRN SLC35G1 DDIAS WWP1 MAGI3 PRSS16 LPGAT1 TMX2P1 KIF11 SSX2IP AC068533.7 TTK TRIT1 RFC3
ZNF77 LIN9 MTNAP1 MELK ADIPOR2 SRPK1 MCM10 ENOPH1 PLEKHA8P1 RBM27 HOOK1 PRELID3B ALKBH8 PDIK1L TTC13 DMRTA1 CIP2A CAAP1 POGLUT2 METAP1 RTTN TCFL5 FBXO28 ZBTB33 POT1
CEP55 AK2 RFXAP MBLAC2 PDS5A E2F7 AGL COQ2 NANP DEK BIVM MCMBP NCBP2 MYO5B SACK1B AC006978.6 AC008522.1 SMAD5 PRIM1 FAR1 CTA-313A17.3 SERBP1 BPNT2 ZNF112 PLS1
DOCK9 PRCD RP11-500M8.7 GMPS NCAPH PDK3 EFEMP1 CACUL1 MZT1 ARSJ RALGPS2 UTP18 ZHX1 RP5-862P8.2 PLAA VPS54 KIF14 UBE2G1 CRKL BBX BUB1 GLMN TMPO FEM1B JPH1
RTN4IP1 CTNNAL1 TTC41P ABITRAM SH3RF1 CDV3 VCF1 PRKCI NUF2 NCBP1 TOM1L1 ATG16L1 TIGD4 KIF2A SHLD2P3 CSE1L COPB1 UBE2K LRRC42 LGALSL SIX1 HAUS6 ADK VGLL3 EQTN
RAVER2 UHMK1 ASAP2 DCUN1D5 LYSMD1 ENDOD1 C4orf46 TTC12 NONOP2 TPX2 ZNF749 BTRC TPD52L1 MTMR2 SPDL1 EFCAB7 TSEN15 ASAH2 CD2AP PPTC7 ABHD10 ECT2 SET ZBED4 NCAPG
SERP1 SLBP LIN54 TIGD2 VANGL1 TGDS BP-21201H5.1 RFC5 INMT-MINDY4 RTKN MKS1 GGH ZNF322P1 RP4-734P14.4 DCLRE1B BLOC1S5-TXNDC5 CEP70 RDX VAPB UBA2 KIF15 PPP1CC RAD21 STK17A COX11
NCKAP1 HLTF NPM1P40 CEBPG MARCHF5 RAB3GAP2 POLE2 WDHD1 HSP90B1 ZNF318 CCNA2 BUD13 FAM20B PRKAA1 RNF217 CENPH FERMT1 EXOC2 RP11-252I14.2 SLC25A46 PSIP1 ERLIN1 UGT8 IPO5 SH3GL2
LHX6 PPP2R5A NXT1 VN1R81P SLC35D1 AP2B1 CENPU MGME1 UAP1 NTAN1P2 OSBPL3 MTMR1 DCLRE1A RAD23B TBC1D22B STK26 CFHR3 GPR180 ARPP19 PMS2P4 NDC1 GPR39 SNRNP48 BAIAP2L1 CSNK1G3
RP11-3J10.7 GNPAT NEU3 MIB1 LRRC40 KIF21A ABCB10 RGPD3 CDK1 EXO1 ZNF700 C10orf88 ELK4 SYCE2 AFAP1L1 PMS2 HMGB1P31 CAMSAP2 MEST CAND1 C9orf40 SLC35F2 TCF19 RPS6KA1 ZNF367
